GO term: box C/D methylation guide snoRNP complex
Species: Homo sapiens
Database: Gene Ontology annotations
Description: A ribonucleoprotein complex containing a box C/D type RNA that is capable of ribose-2'-O-methylation of target RNAs. Box C/D type RNAs are widespread in eukaryotes and in Archaea, suggesting that an RNA-based guide mechanism for directing specific RNA 2'-O-ribose methylations was present in the common ancestor of Archaea and Eukarya.
Identifier: GO:0031428
Synonyms: box C/D snoRNP ribose 2'-O methylase complex
Parent terms: is a box C/D RNP complex
Aspect: cellular component
Evidence codes: IBA biological aspect of ancestor; IDA direct assay; IEA electronic annotation; IPI physical interaction; NAS non-traceable author statement

Genes annotated directly (6):
- FBL (fibrillarin rRNA 2'-O-methyltransferase): part of, NAS PMID:17636026; IPI PMID:39570315; IBA; IEA
- NOP56 (NOP56 ribonucleoprotein): part of, NAS PMID:17636026; IDA PMID:39570315; IPI PMID:39570315; IEA; 1 more
- RRP9 (ribosomal RNA processing 9, U3 small nucleolar RNA binding protein): part of, IDA PMID:9418896
- FBLL1 (fibrillarin like rRNA 2'-O-methyltransferase 1): part of, IDA PMID:39570315; IPI PMID:39570315; IBA; IEA
- NOP58 (NOP58 ribonucleoprotein): part of, NAS PMID:17636026; IDA PMID:33367824; IDA PMID:39570315; IPI PMID:39570315; 2 more
- SNU13 (small nuclear ribonucleoprotein 13): part of, IDA PMID:11081632; NAS PMID:17636026; IDA PMID:39570315; IPI PMID:39570315; 2 more
